# dorsomedial preoptic area, superficial part

Organism: Mus musculus (genes given as human orthologs)
Source: Harmonizome dataset Allen Brain Atlas Adult Mouse Brain Tissue Gene Expression Profiles
Set type: tissue
Association: gene-tissue associations by differential expression of gene across tissues
Measurement: gene expression by in situ hybridization

High expression (1397):
TRAT1, PRPF3, RALB, VSIG4, NUFIP2, KTI12, MAJIN, BEGAIN, ZNF688, ANKRD34A, VPS37C, CYP24A1, HSD3B1, DDO, CST5, PCDHA2, MAP3K11, TSLIG3B, FERMT1, PLA2G4B, LCN2, ACOT8, PLIN5, OR6S1, RCN3,
SDF4, TCF21, HOXA7, NFKBID, TTLL4, TMCC3, CIRBP, ODF2L, MMP12, CAV3, SPINK1, KLF4, PRKX, LDB2, CTSK, SHROOM1, PGC, ZNF436, POLD1, POLQ, PPP1R26, DCTD, MTMR9, RNF213, CEBPE,
MIS12, RTL3, MPLKIP, UBA1, SLC6A18, TERF1, TNFAIP2, CTNS, ARRDC2, RIPK3, RLBP1, JMJD8, RPP40, LPO, CUL4A, UBXN2A, NIPAL4, CSPG5, ACTRT2, CYB561D1, DERL3, APBA3, ANKRD11, DAAM1, ERRFI1,
SYNGR2, RIN3, IL27RA, LENEP, F10, CCDC18, GRXCR2, RNF183, TMEM209, CPSF4L, CD53, CALHM5, EVL, AQP3, IZUMO1R, MOB3B, TPCN2, VCPKMT, SLC27A5, TPO, DHFR, GARNL3, SLC15A3, CD79A, GC,
SZRD1, C1QTNF6, SEMA3C, ECT2, CD300LD, SHARPIN, COQ10B, HAO2, IL17B, ZPBP, GLMP, ANAPC5, TEDC1, F9, CHD1L, VWA5A, EIF6, YIPF7, BAG4, CYB561D2, MTTP, HP1BP3, ZNF267, FGF17, NSUN2,
TMEM121, ANKRD2, DNMT3B, IGF2BP1, SPAM1, EPYC, BACH2, TMEM190, KCNE4, NTRK1, IDH1, GNPDA2, SCARA5, ZNF334, ABCB7, NHEJ1, TBCB, HSD3B7, FGF23, VAV1, CPXM1, C1orf35, CASTOR1, IGBP1, NXF1,
PNKP, IL31RA, CPSF2, RTN4IP1, PIR, LRRC40, CYYR1, COL4A3, CELSR3, SLC25A34, SCAMP4, SPMAP2, SLC6A16, CPA1, REG3G, TEX44, PODXL2, MAPKAPK5, POLR3C, FAM174C, DRAM1, WNT8A, MYPN, ING5, FAM50A,
HESX1, ORMDL3, PBX1, SVBP, ACER3, CABYR, SDK1, ARL6, PCDHGA6, CHTF18, CFB, DCT, EID2B, ALKBH8, DCAF12L2, FREM2, PI4K2B, PAK1IP1, SDC4, MXD3, NUF2, DYNC2LI1, MZT1, SIL1, CYP1A1,
FBLIM1, FMNL3, TCERG1L, METTL1, ADHFE1, PHTF2, CCDC90B, KLRB1, IFIT1B, CNOT6L, SH3KBP1, CTDSP1, ART1, FCRLA, MAGT1, MEST, LIPH, PRPSAP1, LAT2, NIBAN1, PLA2G3, PRPS1L1, MINAR2, PACRGL, APLF,
MUC13, TYW3, KLHL10, BCS1L, TOM1, POLR2D, CPLANE1, ADAMTS18, KPRP, AGPAT1, COL23A1, ADAM30, CCDC15, CDC25A, BMF, ADAM29, NOS3, INSL5, HYAL4, SIGIRR, ITPRID1, MED10, PSMD14, FBXO4, RABIF,
RBP3, TEAD4, IRF2, ANKRD61, MDFI, TBC1D10C, MKNK1, TCIRG1, APPBP2, SLC22A12, RAB27B, PRG3, TAAR6, GJA5, ZBTB12, IL33R, PSMG3, PTRH2, ISYNA1, AKR1D1, NTN4, HMGB4, MED7, ACVRL1, NOL4L,
SLC38A10, CTSE, CYBB, ANKS4B, SHANK2, MARVELD1, UQCRC1, PSD, CST7, VRK2, NRG4, STPG4, PLSCR4, MFAP2, NOP9, E2F1, LHX6, FCER1G, KRT24, ITGA2B, SFPQ, KLHL21, PLEKHF2, DPEP3, NR2F2,
DCP1B, MRGPRE, CDK5RAP3, METTL2A, PEG10, ORC5, SASS6, ARMCX3, STRIP1, TRARG1, CISD2, KRCC1, OSGIN1, EBP, MAIP1, ARID3A, ANGEL2, MTARC1, CERT1, GNB3, MPO, CYP26A1, PPP4C, MYCBP, GNAT2,
SYCN, NDFIP1, ELL3, C17orf58, MRM2, FLNA, NUP58, MEP1A, CDK5R2, ANAPC4, BLCAP, FERMT2, BLTP2, EBI3, BLK, ADAM28, TOR4A, EHMT1, SLC25A24, HEATR6, SLC22A6, FABP12, PHF5A, VPS11, DNTT,
GPC3, RAI14, TRIM21, PLCB3, G6PC1, HTATIP2, ATF4, ALX3, HES1, SLC3A1, RESP18, LECT2, RHBDD2, ALKBH3, TBX2, PDE6C, VMA22, FCGR2A, EXOSC7, ZNF383, TDRD6, RARRES2, STXBP1, PRKD3, GBP2,
EGFL7, C20orf141, GNAI3, WIPF1, TMEM168, OR1Q1, RPL3L, P2RX3, FASTKD5, GAL, FIBP, HEATR1, GPBP1L1, PCED1B, AMDHD2, H2BC10, PLSCR1, EEIG1, SYNGR3, PFDN4, AQP7, TAF6, TWSG1, CDK5RAP1, SULT1B1,
TRABD, KIN, ARHGEF15, CCDC83, CNN1, LPAR3, RGL2, TGM6, SLC25A14, PSAPL1, PWP1, BYSL, UGT2B17, MROH9, NIPSNAP3A, PDXK, NHLRC2, XXYLT1, RSPO1, LMAN1L, HYAL1, CATSPERB, GTSF1L, SLC23A2, BORCS7,
SELL, SAMHD1, TMPRSS11D, RNASE1, PRPF6, BUB1, HOXA10, S100A4, RPS25, P3H4, PPP2R5D, ARL8A, PLEK, FXYD4, TMEM266, RNF139, CCNJ, NOS2, CSTF2, UQCRC2, AAAS, BSPRY, SSH3, CD4, SMIM14,
SLC6A6, ITGAM, TMEM144, OR4M1, JUND, FAM221A, UBE2O, POLR1G, C11orf65, DNAJB4, LAP3, MANSC1, RAD54L, MESP1, CPT1B, FHAD1, ACER1, B3GALNT1, GALNT1, TASP1, VSIG2, BEST1, MRPS23, SH3YL1, DYRK1B,
UBE4A, MESD, RANGAP1, C14orf180, MAP4K4, KDM4D, CCL1, TMEM140, SLC14A2, KLHL36, LTC4S, GZMH, METTL18, HDGFL2, KLHL28, SLC4A1, PDIA5, OR13D1, CDK2AP2, KAT2A, USP21, RNF25, ALPK3, DCK, TJP3,
GYS1, PELI1, CHRNB1, PRKRIP1, DCSTAMP, TTC24, KMO, ATAT1, SGCD, CLPTM1, FAM110A, PRMT2, DUSP26, TSPAN7, CORO1C, LYRM9, TBC1D16, N4BP2L1, ZNF483, USE1, SERPINA1, RPS21, IP6K2, SNRPA1, EFHD1,
COL22A1, GDPD4, CAMKMT, DSG3, PLA2R1, VAX1, RMC1, DMBT1, SFSWAP, FAM219B, RPS19, GNB2, SLC35D4, DND1, RNPS1, SLC6A13, SPZ1, FAM234B, CHST7, NLRX1, NUDT16, HCK, LIG1, SNIP1, GNL3L,
THAP2, FBXO32, PRDX6, ISG20L2, GBX1, RPL11, HSPA4L, USP1, FAM53A, USB1, FAIM2, TMEM161B, SLC51B, ERG, CLOCK, GPT, DPAGT1, MCOLN3, PIK3R4, PPWD1, PDE6D, GFRA3, C1orf54, STAT5B, INHBE,
BEX3, PRRC2B, PRELID1, AIF1, TEX22, N4BP3, TEX12, ZDHHC4, VPREB3, PKIG, SLTM, SOCS3, CXCL13, AMHR2, LMAN2L, RAD9A, FZD2, TMEM176A, ADAP2, ZBTB5, OGFOD3, SPATA21, STOX1, ARMC10, C1orf53,
SLCO1A2, KIF12, GOLPH3L, HAP1, OXA1L, CLDN8, VPS53, TRAFD1, AIRE, GCLC, CXCR2, UGT1A1, NLE1, TMEM108, HOXB6, TAB1, BMP2K, SPDEF, PLA2G12A, PRND, ATP6V0A2, TUB, RD3, IRF7, ZNF43,
HORMAD2, BCR, EPHX3, RPL17, CIAO3, EIF3I, SYNJ2BP, WDR44, ICAM1, MNT, HSD17B10, DNASE2, TRMT6, C11orf86, CSF2RA, CDHR5, KIAA0319, PPCDC, PLAC1, DBX2, MAGEE2, LSM1, SCN7A, CFAP68, LOX,
ADCYAP1R1, SOX13, MMACHC, ASIC3, F2, S100PBP, CSTPP1, ALDH18A1, BCORL1, PRPF19, MLC1, BMPR1B, TCTA, SOD3, OR11H6, ETFDH, SSPOP, KRT17, ARHGDIA, CENPM, NEK8, CRYZ, ASB15, RPS15, EPM2AIP1,
LRIT1, C1S, ZNF182, MMP15, GNPAT, MCM4, LOC100506944, ARR3, MRPS5, CCDC122, DDHD1, ST6GALNAC1, MOK, CAMP, LRRC10, BUB3, SLAMF7, HK2, CELA1, BSG, CALHM2, EMP3, ATP7B, GTF2H2, P2RY6,
CCL19, RPL8, MCPH1, RPS7, ITGB7, KIF18A, KRT14, LTF, SPHK2, ZNF598, TES, NUP43, PRAP1, AQP8, CNN2, PROM2, SMARCA4, RBM18, SARNP, UBASH3A, HTR3B, SIX3, UBE2Q2, DTX1, TARS2,
PROKR2, FANCC, CHGA, RUBCNL, SMAP2, MKRN2OS, HAPLN1, BPIFA1, SACK1A, MPP4, ADAMTSL4, MATN1, AGXT, GPX8, UFSP1, BCL2L10, ANKLE1, TOP3B, KRT15, NKG7, RPL23, STEAP3, ESRP1, NTS, LIF,
LRPAP1, PCDH8, PEX3, DNMBP, VTI1B, ABCB10, TAS2R1, HNRNPD, LZTFL1, AFP, KANSL1, WWOX, RBL1, PDIK1L, NPEPPS, CHD4, DERL2, C1orf210, HORMAD1, PFKL, SLC67A1, FBXO8, LLGL2, GRTP1, TOMM6,
SV2A, MACROH2A1, SECTM1, BBOX1, E2F3, SLC17A2, RFC1, CHFR, CLCC1, IZUMO3, SEC14L3, PEAR1, PRG2, TRIM31, SCNN1G, SEC16A, MTNAP1, EZH1, PXK, ERAP1, STX11, YBX2, TUBG2, ITM2A, CMPK1,
PSMD3, TGFB1I1, LRRC69, SPACA7, ARL2BP, SSC5D, MTIF2, ART4, OR6B1, INMT, NFE2, ERLIN1, CCDC28B, XCR1, NTRK2, MACIR, DRC3, NUDT1, BICC1, PISD, GFI1, CLCA1, ONECUT1, CMC2, GREB1,
CCDC178, RGR, TFPI, MS4A7, FLII, MED31, CIMIP6, STX17, RNF180, PPRC1, CHORDC1, PRCC, AP4M1, DPH6, MCMDC2, ATP1A2, P3H3, CNGA1, SLC5A2, CUL1, UNK, FOXD4, MFAP5, PGR, NCSTN,
ENOX1, RAD54B, LAMB2, SHMT1, BSX, PANX3, MELTF, TSLIG2, SPEN, RP1L1, NYNRIN, CHAC2, SLC7A6OS, ANO2, SGO2, STMN4, SLC25A31, ACCS, MARVELD3, THAP1, CHRNA9, CDC20, HHIPL1, PAWR, FAM20A,
TXNDC11, TMEM132D, ITIH2, STIL, DOK1, CYP4A22, TMEM208, HSCB, NAGK, TMEM89, ANKRD65, OR52L1, IL18R1, MOV10, VPS28, ARID5A, RPS11, CNOT9, LAYN, PLEKHA8, LY75, ZNG1A, FBXO2, SLC35C1, MAPK3,
CRYBG2, SPAG7, WDR43, C12orf60, BCAT2, AVP, STOM, PLPP2, TROAP, PPT1, AMIGO2, RIOK1, METTL5, ZNF786, USP27X, ARL10, HOXA3, CHCHD3, CBR1, LARS2, PPP1R14C, EIF2B4, RFXANK, TYMS, ENTR1,
COL9A2, CD3G, MED29, SSH1, SLURP1, GDF15, TXNRD2, BRD3, MTIF3, BRWD3, RNF135, PFDN2, OR51D1, STYXL1, MRPS15, KCNIP1, MARCKSL1, FOXL1, ANGPTL7, HEY1, PTGR1, ST7, SELENOV, CYP1B1, SPARC,
CDH26, MAP3K8, SLC16A14, DHRS13, ZBP1, ENTPD8, LYRM2, RALGPS2, ASB10, IL17RD, TMIE, TMCO4, CMTM8, CENPQ, UCP2, FAM32A, KDF1, CEP250, OR9A2, LYZL6, CYC1, GSTP1, KRT84, CDYL2, LOC101929327,
VCAM1, COMMD3-BMI1, FSHB, OMG, TLR2, SAXO5, WDR20, VPS50, GPR146, SPATS2, IKZF1, SLC41A3, QPCT, SLC5A11, SPEF1, COG2, NONO, NGB, SRBD1, ENKD1, CD180, FAM178B, ZFP42, AADAC, LEFTY1,
FAM193A, DLGAP5, EIF3C, SERP1, RHBDF1, CTSW, DOP1A, CDK15, WBP1, TMEM185B, TRUB2, CCDC28A, ZG16, AMACR, SF3A1, CREB3L3, ERMAP, ADAT1, UBTD1, DEGS2, EXOC3L4, KANK4, METAP1D, PPM1G, GML,
RPS12, MASP2, TMEM247, DNMT1, NUPR1, NDN, TOR1B, DPF1, ZNF91, IRAK1, INO80C, LRRC45, INTS14, MEOX2, CCDC182, SLC46A3, UCP1, OBP2B, AGER, AKAP7, PM20D1, IL20RB, MYCBP2, FAM180A, TOP3A,
CCR4, HAUS4, SFT2D2, ISX, NUDCD2, F3, COXFA4L3, NGFR, MKLN1, TXN2, THSD7B, STAMBPL1, VKORC1, LIN7C, BSND, STMND1, SLC28A2, ZNF518B, TUBD1, BORCS5, MBOAT1, ACTL9, SENP2, LIN54, VAT1L,
SPEM2, S100A5, UPP2, CSDE1, ANPEP, PPP6R3, TMEM65, PRPSAP2, IL17F, CD300LG, TMEM248, ITIH3, RLIG1, RFC4, AR, VAT1, PROC, B3GNT7, AADAT, NNAT, GDPGP1, ITGAL, PICK1, PIGY, MBD3L1,
RNPC3, LYPLAL1, CFP, SCN3A, MYL9, RNASEH2A, HSF2, PRMT7, GEMIN4, WDCP, ENTPD2, UMODL1, RAD9B, CYP51A1, GFRA4, NTSR2, CGREF1, TP53RK, ADPGK, CHAC1, PHF21B, FMO1, ATOH1, RAB3GAP2, SLC13A1,
LEMD2, CTC1, CDK2, ZBTB22, LIPI, PPEF2, GATA4, ITGA10, TINAGL1, HUS1, KIFC2, FASTKD4, CD300LB, MPG, SARDH, TM4SF4, ABL1, STARD7, IGF2BP3, MRPS12, WDR38, ME2, LAD1, GLG1, GAREM1,
RCC1, SLC35B2, PLA2G2C, OAF, OR13A1, CCDC34, NPC1L1, CAPN9, RPS3, ZNF551, FADS1, PIGF, IYD, TERB2, CLEC1A, ZNF32, NDUFV3, CD248, DPYSL2, STMN3, OTOL1, CACYBP, WDR27, ASB12, ZDHHC11,
ZBTB21, SGCZ, PPA2, DPEP1, YTHDC1, TRH, GASK1A, PITPNM1, RCAN1, STK40, PRSS42P, NUAK1, TP53BP1, SPN, GOLM2, HTR4, ZFP30, SEZ6L, MGME1, OR10Q1, BAZ1B, RECQL5, PRKAR1B, EPO, HSD17B13,
GLE1, EFCAB5, LGALS12, HAUS8, LRCOL1, TCEA3, DAPL1, UHRF1, SLC23A1, EXOC3L2, FGF3, CRIPTO, RAMP2, RGSL1, ZNF296, DHX57, GDF9, CDCP1, ENTPD6, SLC25A10, CCDC138, PRRT4, DLG5, ZNF426, CRYBA2,
UBL5, KDM8, MTMR6, LACTB2, GPS1, CYP39A1, IL4, SEC61G, TGFB2, TMEM164, MPZL3, ANG, HMG20B, ASPHD2, TSGA13, APBB1, AEBP2, IFT70B, TAS2R41, FANCL, UGT3A1, GPX7, TM9SF1, TRIM28, TM9SF4,
SPMAP2L, RSU1, OAS1, TRIM39, PPP1R10, THNSL2, TOP1MT, ISLR, PLA1A, PCYOX1, EEFSEC, SP6, GALNTL5, MPP7, FRG1, TNIP3, TRAM2, REG1A, STYXL2, C2CD4A, MARK4, SLC35G2, EDARADD, CPSF7, ZDHHC20,
DRC10, SSBP4, GALNT4, SET, GTF2E2, FKBP7, PRDM11, XRCC2, MKI67, FTCD, FANCE, TRIL, ZNF208, COL6A2, LRRC38, USP11, IFT172, SLC35F6, BMP15, CRTC3, PDX1, ARL9, CUL7, NSMCE1, ATP6V0A4,
MTCL3, IQCF1, RAB13, DGCR2, RIN2, USO1, MC4R, C1orf74, SMC4, INHBC, CDK5, CLRN3, VGLL2, RSPH6A, PSME2, STXBP3, COL9A1, TSPO2, NANS, MEGF8, HLA-DQA1, DENND10, SMO, SHTN1, RBM4B,
BROX, CCR2, SSR3, MYL12B, METTL21A, PRPF38A, HTR2A, TIFAB, ABRACL, WDR12, KCNV2, TOMM20, HDGF, PRR12, ALOX12, TNK1, IL4I1, PSMB8, RBM47, MRPS16, EPPIN, B4GALT3, CDH3, SLC30A8, EMCN,
TAS1R3, MALSU1, ECEL1, UMPS, CACUL1, RNF2, HINFP, TRPT1, CSTF2T, LRRC2, LCN10, PDGFD, DHCR7, POU2AF1, MORN3, MNS1, PHF23, PES1, ID4, RCN2, ACAD10, WDR41, TIMP1, RPS6KL1, ARL14,
HDC, FUBP3, OR10P1, CAV1, PAFAH1B2, ADGRD1, ARFGAP2, FAM174A, MMP9, GET1, CCDC82, IFIT1, TMEM127, MPZL2, EHD2, TMEM101, KLHL20, ACP2, BIRC5, BSCL2, APOC2, TSACC

Low expression (226):
QRICH1, METAP1, POLE4, CNNM4, ARHGEF2, FERD3L, ARL5A, USP25, ZBTB39, ANKLE2, TEX30, MPC2, SV2B, EMC7, KLHL40, MFAP3L, DDHD2, CD164L2, PITRM1, LRRC47, PATJ, CRTC1, PATL1, HMBOX1, MZB1,
CELSR2, TTC19, PLEKHH2, OTUB2, ARHGEF37, PPFIBP2, PGK1, KRT77, PREB, STBD1, NAT2, SYNDIG1, FAM107B, TMEM263, TOGARAM1, CRAMP1, DCAF6, TIGAR, UFD1, SPATA33, SHISA4, STRBP, FZD7, GDPD5, FAT1,
PGCKA1, VPS13A, C2orf69, AKT3, RENBP, DIS3L, TIMM8A, PDGFA, CACNA1S, KCNA6, FUBP1, POLR1B, CCDC66, PRR29, SPG11, PRRT3, AGPS, CDK16, LIG4, TFEC, ATG3, ILRUN, CYP4A11, IFNA4, KIF1C,
ABCF2, WWP1, NUAK2, DAB2, RANBP3, CWF19L2, SLC19A3, ARF3, PAN2, PARG, INTS2, ABLIM1, TM9SF2, RASAL2, ZNF266, ZBTB44, RBM22, NCK1, KCNQ2, SYT12, HDAC9, TTLL7, DAPK3, AMER1, PTPN7,
NUPR2, SNF8, PTPRB, AP1G2, INTS1, EXTL1, RMND5A, POLDIP2, RNF126, NOM1, TBL1XR1, NDUFAF7, CLTC, SLC71A1, EML4, TRAK1, ATG9A, DCP2, KDM3B, DTD2, POLR3A, TMEM151A, MDH1B, MMGT1, SHMT2,
RAPGEF2, SLC75A1, TNFRSF19, RLF, MRPL3, TKFC, SUDS3, ZFTA, GNA14, PTPN14, TRMT9B, HEATR5A, TMEM8B, AOC2, ACKR3, BTBD1, TRAF3, AMZ1, EIF4B, CADM3, SHPRH, LRRC61, NSRP1, ZDHHC24, KIFBP,
HIGD1C, GPR12, RBM41, CPEB3, TCF19, GBF1, THEM4, RWDD1, FADS3, MAX, NCBP2, PEBP1, CFAP184, EEF1AKMT1, ZNF235, NMRK2, WDTC1, GTPBP2, SCHIP1, BRMS1L, ZBTB17, LGSN, SOAT1, TFF1, INSYN1,
KIF6, PCNX4, USP5, TRIM36, KCND1, BTBD2, DEXI, ACTG2, HECW1, CCAR1, ZNF638, FGFR1OP2, MARCHF9, CORO1B, DVL3, FBXO42, SELENOI, EIF2AK3, OGFRL1, PYGO2, STX8, ATP5F1D, FGFR2, RTF1, DIO2,
HHEX, RPGRIP1, NSMCE2, NPEPL1, PWWP3B, RAPGEF5, RUSF1, ELOVL7, DBR1, SEPHS1, STC2, EIF3J, TNKS2, NCAPD2, CMAS, OXSM, FHIP1B, ATP6V1D, PKD2, NAIF1, HMBS, GTPBP1, MYO7A, AARD, MTREX,
HINT3
